Premature ventricular contractions
Homo sapiens, DisGeNET, all sources

UMLS: C0151636
Class: Disease or Syndrome

Score 0.3 or more (1):
- NOS3 (nitric oxide synthase 3)

Score 0.1 to 0.3 (16):
SCN5A, DSG2, LMNA, TMEM43, CACNA1S, SLC25A20, DSP, JUP, MYBPC3, RYR1, TTN, NAA10, TRDN, FAF1, TNNI3K, TTN-AS1

Score below 0.1, mostly text-mined (39):
- RYR2 (ryanodine receptor 2)
- CASQ2 (calsequestrin 2)
- KCNH2 (potassium voltage-gated channel subfamily H member 2)
- SLC6A8 (solute carrier family 6 member 8)
- ATP5F1A (ATP synthase F1 subunit alpha)
- BCL2A1 (BCL2 related protein A1)
- CALCR (calcitonin receptor)
- CALM3 (calmodulin 3)
- CALR (calreticulin)
- CD59 (CD59 molecule (CD59 blood group))
- CRP (C-reactive protein)
- ACE (angiotensin I converting enzyme)
- DNM2 (dynamin 2)
- ELANE (elastase, neutrophil expressed)
- EMD (emerin)
- FLNC (filamin C)
- GAST (gastrin)
- GALNS (galactosamine (N-acetyl)-6-sulfatase)
- GCLC (glutamate-cysteine ligase catalytic subunit)
- KCNJ2 (potassium inwardly rectifying channel subfamily J member 2)
- KCNQ1 (potassium voltage-gated channel subfamily Q member 1)
- LRP5 (LDL receptor related protein 5)
- ORM1 (orosomucoid 1)
- REG3A (regenerating family member 3 alpha)
- PLN (phospholamban)
- PTH (parathyroid hormone)
- RPL29 (ribosomal protein L29)
- ST13 (ST13 Hsp70 interacting protein)
- SULT1E1 (sulfotransferase family 1E member 1)
- UGCG (UDP-glucose ceramide glucosyltransferase)
- FGF23 (fibroblast growth factor 23)
- LRIG2 (leucine rich repeats and immunoglobulin like domains 2)
- KCNE2 (potassium voltage-gated channel subfamily E regulatory subunit 2)
- KCNE5 (potassium voltage-gated channel subfamily E regulatory subunit 5)
- LRIG1 (leucine rich repeats and immunoglobulin like domains 1)
- TRPM4 (transient receptor potential cation channel subfamily M member 4)
- PACC1 (proton activated chloride channel 1)
- HHIP (hedgehog interacting protein)
- PAGR1 (PAXIP1 associated glutamate rich protein 1)
